# IRAK4 deficiency

Organism: Homo sapiens
Source: Enrichr library Rare Diseases GeneRIF ARCHS4 Predictions
Set type: genes associated with a disease
Resource: https://www.ncbi.nlm.nih.gov/gene/about-generif

Genes (200):
ABTB1, AC018755.18, ACSL1, ADA2, ADAM8, ADGRE1, ADGRE2, ADGRE3, ADGRE5, ADGRG3, ALOX5, AOAH, AP5B1, APBB1IP, APOBEC3A, APOBR, AQP9, ARAP1, ARHGAP25, ARHGAP27, ARHGAP30, ARRB2, BCL3, BCL6, C3AR1,
C5AR1, CCR1, CCR5, CD300LB, CD4, CD53, CD68, CDC42SE1, CEACAM3, CEBPB, CFP, CHST15, CLEC12A, CLEC4E, CLEC7A, CPPED1, CSF2RB, CTSS, CXCR1, CXCR2, CYBB, CYTH1, CYTH4, DDX60L, DOK3,
DPEP2, EFHD2, EHBP1L1, EHD1, ELF4, EMILIN2, EVI2B, FCER1G, FCGR2C, FCGR3A, FGL2, FGR, FMNL1, FPR1, FPR2, GBP2, GLIPR2, GLT1D1, GMIP, GNAI2, GPR84, GPSM3, HCK, HCLS1, HK3,
HLA-A, HLA-B, HLA-E, HRH2, IFNGR2, IGSF6, IL10RA, IL17RA, IL6R, IRAK3, IRF1, ITGAM, ITGAX, LAPTM5, LCP1, LCP2, LGALS9, LILRA1, LILRA2, LILRA5, LILRA6, LILRB1, LILRB2, LILRB3, LIPN,
LITAF, LRRC25, LSP1, LYN, MAN2B1, MCL1, MEFV, MGAT1, MNDA, MPEG1, MX2, MXD1, MYO1F, MYO9B, NADK, NAMPT, NCF1, NCF1B, NCF1C, NCF2, NCF4, NFAM1, NINJ1, NLRC4, NOD2,
NPL, OGFRL1, OSCAR, P2RY13, PIK3AP1, PIK3R5, PILRA, PLAUR, PLBD1, PLCB2, PLEKHO2, PLXNC1, PPP1R18, PRKCD, PROK2, PTAFR, PTPRE, RASGRP4, RASSF2, RASSF5, RELT, RHOG, RIN3, RNF149, RNF19B,
RPS6KA1, SBNO2, SECTM1, SELPLG, SHKBP1, SIGLEC14, SIGLEC5, SIGLEC9, SIRPA, SIRPB1, SIRPB2, SLC11A1, SLC15A3, SLC43A2, SMAP2, SPI1, SQOR, STAT6, STK40, STX11, STXBP2, TAP1, TBXAS1, TCIRG1, TGFB1,
THEMIS2, TLR1, TLR2, TLR4, TLR6, TLR8, TMEM127, TMEM71, TNFAIP2, TNFRSF10C, TNFRSF1B, TNIP1, TREM1, TREML4, TRIM25, TYMP, TYROBP, VASP, VAV1, VNN2, VSIR, WAS, WIPF1, XPO6, ZDHHC18
